viral
Homo sapiens, Harmonizome dataset GeneRIF Biological Term Annotations

Set type: biological term
Association: gene-biological term associations from literature-supported statements describing functions of genes
Measurement: association by literature curation

Genes (795):
AADAC, ABCB1, ABCC4, ABCE1, ABCF1, ABL1, ACBD3, ACE2, ACP3, ACTA1, ACTN4, ADAR, AGFG1, AGO2, AIMP2, AKT1, ALYREF, ANPEP, ANXA2, AP2A1, APCS, APEX1, APOB, APOBEC3A, APOBEC3C,
APOBEC3F, APOBEC3G, APOBEC3H, APOC1, APOE, APP, ARF1, ARF6, ASF1A, ASF1B, ATF5, ATF6, ATM, ATR, ATRIP, ATRX, AXL, B2M, BAD, BANF1, BAX, BBC3, BCL2, BCL2L1, BCL2L11,
BCLAF1, BECN1, BIRC5, BMPR2, BRAF, BRD4, BST2, BTLA, C1QBP, CALCA, CALM1, CALR, CAMP, CAPRIN1, CASP10, CASP3, CASP5, CASP6, CAV1, CBL, CBLB, CCL17, CCL2, CCL20, CCL26,
CCL3L1, CCL5, CCL7, CCNA1, CCNA2, CCND1, CCNT1, CCR2, CCR5, CCR7, CCR8, CD14, CD163, CD1D, CD200R1, CD209, CD27, CD274, CD28, CD3G, CD4, CD40LG, CD46, CD55, CD59,
CD74, CD81, CD8A, CD9, CDC25C, CDC42, CDH2, CDK1, CDK11B, CDK2, CDK5RAP3, CDK6, CDK9, CDKN1A, CDKN2A, CEACAM5, CEBPB, CFLAR, CGAS, CHD3, CHD6, CHMP1A, CHORDC1, CHUK, CIAO1,
CIITA, CLDN1, CLEC4M, CNP, CPSF3, CPT2, CR1, CR2, CREB1, CRKL, CRLS1, CRP, CRTC2, CSK, CSTF2T, CTBP1, CTCF, CTH, CTLA4, CTNNB1, CTSL, CTSS, CUX1, CX3CL1, CXADR,
CXCL10, CXCL12, CXCL8, CXCR3, CXCR4, CXCR6, CYP2A6, CYP3A4, DAXX, DBN1, DCAF1, DCAF6, DCLRE1C, DDB1, DDB2, DDX1, DDX11, DDX21, DDX24, DDX39A, DDX39B, DDX3X, DDX5, DEFA1, DEFA5,
DEFB1, DGAT1, DGUOK, DHX30, DHX36, DHX9, DICER1, DMBT1, DMD, DNAH1, DNAJA1, DNAJB1, DNMT1, DNMT3A, DOCK8, DPP4, DROSHA, DUOX1, DUOX2, DYNLT1, E2F1, EBI3, EDN1, EED, EEF2,
EGFR, EIF2A, EIF2AK2, EIF2AK4, EIF2S1, EIF4A1, EIF4E, EIF4EBP1, EIF4G1, EIF5B, ELAVL1, ELK1, ENO2, EP300, EPHA2, ERCC5, ERN1, ERP29, ERVW-1, F10, F3, F8, FADD, FAS, FASLG,
FASN, FCGR1A, FCGR2A, FCGR2B, FCGR3A, FCN2, FKBP5, FUBP1, FUT2, FUT7, FYN, G3BP1, GAB3, GC, GEM, GEMIN2, GET3, GP6, GPR32, GPS2, GPT, GRB2, GRN, GRSF1, GTF2I,
GZMB, GZMH, GZMM, H2BC21, H4C14, HACD3, HAMP, HAS1, HAVCR1, HAVCR2, HBZ, HCFC1, HCK, HCP5, HDAC1, HDAC2, HDAC3, HDAC4, HDAC5, HDAC6, HEXIM1, HFE, HGF, HGS, HIF1A,
HLA-A, HLA-B, HLA-C, HLA-DPA1, HLA-DPB1, HLA-DQB1, HLA-DRB1, HLA-E, HLA-G, HMGB1, HNF1A, HNF4A, HNRNPC, HNRNPD, HNRNPH1, HNRNPK, HNRNPU, HOXB7, HP, HSF1, HSP90AB1, HSP90B1, HSPA1A, HSPA4, HSPA5,
HSPA8, HSPD1, HTT, ICAM1, ICAM3, IDO1, IFI16, IFI35, IFIH1, IFIT1, IFITM1, IFITM2, IFITM3, IFN1@, IFNA1, IFNA2, IFNAR1, IFNAR2, IFNB1, IFNG, IFNGR1, IFNGR2, IFNK, IFNL1, IFNL2,
IFNL3, IFNL4, IFNLR1, IFT57, IKBKB, IKBKE, IKBKG, IKZF1, IL10, IL12A, IL12B, IL15, IL16, IL17A, IL18, IL1A, IL1B, IL2, IL21, IL22, IL23A, IL27, IL2RG, IL32, IL4,
IL4R, IL6, IL7, IL7R, ILF3, IRF1, IRF3, IRF5, IRF7, IRF8, IRF9, IRS4, ISG15, ISG20, ITCH, ITGA1, ITGA2, ITGA6, ITGB1, ITGB2, ITGB3, ITGB6, ITGB8, ITPR1, JAK1,
JUN, KARS1, KAT2B, KAT5, KCTD9, KDM4A, KHDRBS1, KIF11, KIF3A, KIR2DL2, KIR2DS4, KIR3DS1, KLF13, KLRG1, KLRK1, KPNA1, KPNA2, KPNB1, LAMP3, LAMTOR5, LCN2, LDLR, LEP, LGALS1, LGALS3,
LIG1, LILRB1, LIMK1, LMNA, LMNB1, LRAT, LRP6, LSM14A, LTF, MAP1LC3A, MAP1LC3B, MAP3K2, MAP3K7, MAPK1, MAPK3, MATR3, MAVS, MBL2, MBTPS1, MCL1, MCM3AP, MDC1, MGMT, MICA, MICB,
MIR122, MIR1258, MIR125A, MIR126, MIR138-1, MIR145, MIR146A, MIR155, MIR155HG, MIR17HG, MIR200A, MIR221, MIR26A1, MIR26B, MIR2909, MIR296, MIR34A, MIRLET7A1, MIRLET7B, MKNK1, MLH1, MMP1, MMP2, MMP3, MMP9,
MOG, MOV10, MPV17, MRE11, MTOR, MUC1, MUC16, MUC4, MX1, MYC, MYCN, MYD88, MYH10, MYO9A, NBN, NCBP1, NCR1, NDUFA13, NECTIN4, NEDD4, NEIL1, NEWENTRY, NFAT5, NFATC2, NFATC3,
NFKB1, NFKBIA, NFKBIL1, NGF, NLRP1, NLRP3, NLRX1, NMRAL1, NOD1, NOD2, NOLC1, NOS2, NPC1, NPM1, NPPB, NR0B2, NR1H3, NR2C2, NR3C1, NR5A2, NTRK1, NUCLEOLIN, NUP153, NUP205, NUP42,
NUP62, NXF1, OAS1, OPRD1, OSM, OTUB1, PABPC1, PAF1, PAK1, PAK2, PAPSS1, PAX5, PCBP1, PCBP2, PDCD1, PDCD6IP, PDGFB, PDGFRB, PDIA3, PDLIM2, PDS5A, PER2, PEX2, PF4, PFN1,
PGR, PHF13, PI3, PI4KA, PI4KB, PIAS2, PIK3CA, PIK3CG, PILRA, PIM1, PIM3, PLA2G5, PLAT, PLD2, PLG, PLIN3, PLP2, PLSCR1, PLVAP, PMAIP1, PML, PNPLA3, POLDIP2, POLR2A, POMC,
POU2F1, POU2F2, PPARG, PPARGC1A, PPIA, PPIE, PPP1R15A, PPP2CA, PRDM1, PRF1, PRKCD, PRKCQ, PRKD3, PRKDC, PRKG1, PRMT6, PSIP1, PSME1, PSME2, PSME3, PTBP1, PTGES, PTGS2, PTK2, PTMA,
PTPN2, PTX3, RAB18, RAB1A, RAB9A, RAC1, RAD21, RAD23A, RAD50, RAE1, RAET1E, RANBP2, RANBP3, RARB, RB1, RBBP8, RBL2, RBM15, RBM15B, RBP1, RBPJ, RELA, RELB, RFC1, RHOA,
RHOU, RIGI, RIPK1, RNASEL, RNF115, RNF168, RNF20, RNF8, RORC, RPS19, RPS27, RPSA, RSAD2, RTRAF, RXRA, SAA1, SAMD9, SAMHD1, SAP30BP, SCARB2, SCYL2, SELPLG, SERPINA1, SERPINB9, SERPINE1,
SET, SFPQ, SFTPD, SGTA, SHCBP1, SIAH1, SIGLEC1, SIGMAR1, SIPA1L1, SIRT1, SKI, SLAMF1, SLC10A1, SLC20A1, SLC26A4, SLC2A1, SLFN11, SMAD3, SMAD5, SMARCA4, SMARCB1, SMC3, SNAPIN, SNCA, SOCS1,
SOCS3, SOD1, SOD2, SP1, SP100, SP110, SPIB, SPRED1, SPRY2, SQSTM1, SRF, SRPK1, SRPK2, SRSF1, SRSF3, SRSF5, SRSF6, SSB, SSBP1, SSBP2, SSH1, ST14, ST3GAL4, STAT1, STAT2,
STAT3, STAT5A, STAT5B, STAT6, STAU1, STING1, SUMO1, SUMO2, SUMO3, SUPT5H, SYK, TACR1, TANK, TAP1, TBC1D20, TBK1, TBKBP1, TBP, TCF7L2, TCL1A, TEC, TERT, TGFA, TGFB1, TGFB1I1,
TGM2, THBS2, TICAM2, TIMELESS, TIMP1, TIMP2, TIMP3, TIMP4, TIPE1, TKFC, TLR10, TLR2, TLR3, TLR4, TLR5, TLR7, TLR8, TLR9, TMBIM4, TMEM140, TMEM250, TMPRSS11D, TMPRSS11E, TMPRSS13, TMPRSS2,
TMPRSS4, TNF, TNFAIP3, TNFRSF10A, TNFRSF10B, TNFRSF1B, TNFRSF6B, TNFRSF9, TNFSF10, TNFSF13B, TNPO3, TOMM22, TOPBP1, TP53, TP53BP1, TP63, TPP2, TRA, TRADD, TRAF2, TRAF3, TRAF5, TRAF6, TRB, TRDMT1,
TREM1, TRIM21, TRIM22, TRIM25, TRIM26, TRIM28, TRIM5, TSG101, TSLP, TWIST1, UBE2D1, UBE2I, ULBP1, ULBP2, UNG, USP7, UXT, VAMP8, VAPA, VBP1, VCAM1, VDAC2, VDR, VEGFA, VPS4A,
VRK1, WDR48, XBP1, XPO1, XRCC1, XRCC5, XRCC6, XRN1, XRN2, YBX1, YWHAB, YY1, ZBED1, ZBP1, ZC3H12A, ZC3HAV1, ZCRB1, ZMAT3, ZNF175, ZNF426
